Organism: Mus musculus
Source: miEAA, miRTarBase mature

microRNAs (2):
- mmu-miR-19b-3p
- mmu-miR-301b-3p

microRNA set: Sgcb
